Organism: Candida dubliniensis CD36
Source: Gene Ontology annotations
Aspect: cellular component
Evidence codes: IEA electronic annotation

Genes annotated directly (1):
- CD36_34770 (uncharacterized protein): part of, IEA

GO term: TACC/TOG complex
A protein complex that contains the transforming acidic coiled coil (TACC) protein and the TOG protein (Mia1p/Alp7p and Alp14, respectively, in fission yeast), and is involved in microtubule array remodeling as cells progress through the cell cycle. The TACC/TOG complex is conserved in eukaryotes, associates with microtubules, and shuttles between the nucleus and the cytoplasm during interphase.
Identifier: GO:0070850
Parent terms: is a intracellular protein-containing complex
